microRNA set: DNMBP
Species: Homo sapiens
Database: miEAA, NPInter mature

microRNAs (37):
hsa-miR-100-3p, hsa-miR-1182, hsa-miR-1197, hsa-miR-132-3p, hsa-miR-137-3p, hsa-miR-141-3p, hsa-miR-196b-3p, hsa-miR-200a-3p, hsa-miR-212-3p, hsa-miR-221-3p, hsa-miR-222-3p, hsa-miR-2276-3p, hsa-miR-23b-3p, hsa-miR-26a-2-3p, hsa-miR-29b-1-5p, hsa-miR-29b-2-5p, hsa-miR-300, hsa-miR-330-3p, hsa-miR-379-3p, hsa-miR-381-3p, hsa-miR-411-3p, hsa-miR-4267, hsa-miR-4311, hsa-miR-499a-3p, hsa-miR-516a-3p,
hsa-miR-516b-3p, hsa-miR-545-3p, hsa-miR-579-3p, hsa-miR-582-3p, hsa-miR-587, hsa-miR-602, hsa-miR-636, hsa-miR-649, hsa-miR-766-3p, hsa-miR-885-3p, hsa-miR-892b, hsa-miR-99b-3p
